type I interferon-mediated signaling pathway
Gallus gallus, Gene Ontology annotations

The series of molecular signals initiated by type I interferon binding to its receptor on the surface of a target cell, and ending with the regulation of a downstream cellular process, e.g. transcription. Type I interferons include the interferon-alpha, beta, delta, episilon, zeta, kappa, tau, and omega gene families.

Identifier: GO:0060337
Synonyms: type I interferon signaling pathway; type I interferon-activated signaling pathway
Parent terms: is a interferon-mediated signaling pathway; part of cellular response to type I interferon
Aspect: biological process
Evidence codes: IBA biological aspect of ancestor; IEA electronic annotation

Genes annotated directly (3):
- IFNAR1 (interferon alpha and beta receptor subunit 1): involved in, IBA; IEA
- STAT1 (signal transducer and activator of transcription 1): involved in, IBA; IEA
- STAT2 (signal transducer and activator of transcription 2): involved in, IBA; IEA

Genes annotated directly: involved in, IEA (5):
- JAK1 (Janus kinase 1)
- MYD88 (MYD88 innate immune signal transduction adaptor)
- SIN3A (SIN3 transcription regulator family member A)
- STAT4 (signal transducer and activator of transcription 4)
- TYK2 (tyrosine kinase 2)

Genes annotated directly: involved in, IBA (13):
A0A8V0Y5K4, A0A8V0Y5L9, A0A8V0YIF6, A0A8V0YIQ0, A0A8V0ZER3, IFNA3, IFNKL1, IFNW1, LOC100858177, LOC121106526, LOC768614, LOC776018, OASL
